GO term: negative regulation of lymphocyte differentiation
Species: Mus musculus
Database: Gene Ontology annotations
Description: Any process that stops, prevents, or reduces the frequency, rate or extent of lymphocyte differentiation.
Identifier: GO:0045620
Synonyms: down regulation of lymphocyte differentiation; down-regulation of lymphocyte differentiation; downregulation of lymphocyte differentiation
Parent terms: is a regulation of lymphocyte differentiation; is a negative regulation of lymphocyte activation; is a negative regulation of leukocyte differentiation
Regulates: negatively regulates lymphocyte differentiation
Child terms with annotated genes: negative regulation of natural killer cell differentiation (4); negative regulation of B cell differentiation (5); negative regulation of T cell differentiation (55)
Aspect: biological process
Evidence codes: IGI genetic interaction; IMP mutant phenotype

Genes annotated directly (1):
- Fbxo7 (F-box protein 7): acts upstream of or within, IGI with Epo (negatively regulates lymphocyte differentiation) PMID:21652635; IMP (negatively regulates lymphocyte differentiation) PMID:21652635

Further genes annotated to more specific terms (64):
Hlx, Flt3, Lag3, Foxj1, Nfkbid, Runx3, Pglyrp2, Shh, Hmgb1, Smad7, Zc3h8, Socs1, Rag2, Irf1, Ifnb1, Id2, Sfrp1, Ptpn2, Lgals1, Ctla4, Rc3h2, Runx1, Cd69, Zfp35, Zc3h12a,
Fgl2, Cd44, Pglyrp3, Hmgb3, Dtx1, Tnfsf18, Bmp4, Prdx2, Hspb1, Loxl3, Slc4a2, Tnfsf4, Bcl6, Ascl2, Lilrb4a, Cd74, Gli3, Tbx21, Foxp3, Il4, Ihh, Erbb2, Pf4, Tmem131l, Zbtb7b,
Il4ra, Anxa1, Socs5, Rc3h1, Pglyrp1, Cdkn2a, Il2, Jak3, Nrarp, Zfp608, Mdk, Pglyrp4, Cbfb, Stat5a
